Gene set: GOBP_COMPLEMENT_ACTIVATION_LECTIN_PATHWAY
Species: Mus musculus
Database: MSigDB 2026.2.Mm, GO biological process
Description: complement activation, lectin pathway
Exact source: GO:0001867

Members (19):
- Hc (hemolytic complement)
- Fcnb (ficolin B)
- Colec10 (collectin sub-family member 10)
- Mbl2 (mannose-binding lectin (protein C) 2)
- Serping1 (serine (or cysteine) peptidase inhibitor, clade G, member 1)
- Masp2 (MBL associated serine protease 2)
- Colec11 (collectin sub-family member 11)
- C2 (complement C2)
- C3 (complement component 3)
- Masp1 (MBL associated serine protease 1)
- Mbl1 (mannose-binding lectin (protein A) 1)
- Krt1 (keratin 1)
- A2m (alpha-2-macroglobulin)
- C1s1 (complement component 1, s subcomponent 1)
- AI182371 (expressed sequence AI182371)
- C1s2 (complement component 1, s subcomponent 2)
- C4a (complement C4A)
- C4b (complement C4B)
- Fcna (ficolin A)
